calcium ion regulated lysosome exocytosis
Sus scrofa, Gene Ontology annotations

The process of secretion by a cell that results in the release of intracellular molecules contained within a lysosome by fusion of the vesicle with the plasma membrane of a cell, induced by a rise in cytosolic calcium-ion levels.

Identifier: GO:1990927
Parent terms: is a calcium-ion regulated exocytosis
Aspect: biological process
Evidence codes: IEA electronic annotation

Genes annotated directly (1):
- SYT7 (synaptotagmin 7): involved in, IEA
